# MacrophageR -> CEBPB -> NF-kB Signaling

Organism: Homo sapiens
Source: Enrichr library Elsevier Pathway Collection
Set type: genes taking part in a curated pathway
Resource: http://www.transgene.ru/disease-pathways/

Genes (16):
- FGR (FGR proto-oncogene, Src family tyrosine kinase)
- GSK3B (glycogen synthase kinase 3 beta)
- ICAM4 (intercellular adhesion molecule 4 (Landsteiner-Wiener blood group))
- PTK2B (protein tyrosine kinase 2 beta)
- ITGB2 (integrin subunit beta 2)
- ICAM1 (intercellular adhesion molecule 1)
- CBL (Cbl proto-oncogene)
- ITGAM (integrin subunit alpha M)
- SRC (SRC proto-oncogene, non-receptor tyrosine kinase)
- SYK (spleen associated tyrosine kinase)
- CEBPB (CCAAT enhancer binding protein beta)
- ICAM2 (intercellular adhesion molecule 2)
- HCK (HCK proto-oncogene, Src family tyrosine kinase)
- AKT1 (AKT serine/threonine kinase 1)
- NFKBIA (NFKB inhibitor alpha)
- PDPK1 (3-phosphoinositide dependent protein kinase 1)
